Organism: Homo sapiens
Source: Probes & Drugs

Targets (5):
- CCKA: biochemical pActivity 5.14
- HSP90AA1 (heat shock protein 90 alpha family class A member 1): biochemical pActivity 6.19
- HSP90B1 (heat shock protein 90 beta family member 1): biochemical pActivity 7.74
- TRAP1 (TNF receptor associated protein 1): inhibitor; biochemical pActivity 7.42
- HSP90AB1 (heat shock protein 90 alpha family class B member 1): inhibitor; biochemical pActivity 7.68; cellular pActivity 8.15

Compound: luminespib
